# axon regeneration (GO:0031103)

Organism: Caenorhabditis elegans
Source: WormEnrichr library GO Biological Process AutoRIF
Set type: genes linked to the term through PubMed papers that mention both

Genes (90):
aak-2, akt-1, alg-1, brc-2, ccpp-6, cebp-1, ced-10, ced-13, ced-3, ced-6, ced-7, ced-9, cfz-2, crt-1, cwn-1, cwn-2, daf-16, daf-18, daf-2, ddr-2, dlk-1, egl-1, egl-19, egl-30, emb-9,
ets-4, F46C5.9, faah-1, fbl-1, fkh-9, fsn-1, goa-1, hal-3, hif-1, ina-1, kgb-1, klp-7, let-502, lig-4, lin-12, lin-41, mak-2, max-2, mec-4, mec-7, mek-1, mig-10, mlc-4, mlk-1, nape-1,
nduf-2.2, npr-19, npr-32, nrf-5, ogt-1, prde-1, psr-1, ptrn-1, pxn-1, pxn-2, rab-3, rad-8, rga-5, rhgf-1, rho-1, rpm-1, rsks-1, sax-1, ser-7, sgk-1, shc-1, sqv-1, svh-2, tir-1, ttr-11,
ttr-52, unc-129, unc-33, unc-34, unc-40, unc-5, unc-6, unc-64, unc-68, unc-70, unc-75, vab-1, vab-2, vab-8, zyg-8
